Phenotype: sporulation: abnormal (glucose)
Species: Saccharomyces cerevisiae S288C
Database: Saccharomyces Genome Database phenotype annotations
Parent terms: is a sporulation: abnormal

Genes whose perturbation gives this phenotype (2):
- VAN1 (Van1p): null, homozygous diploid, low frequency (0.1 to 2%) sporulation under derepressed conditions PMID:2137555
- VRG4 (GDP-mannose transporter): unspecified, homozygous diploid, low frequency (0.1 to 2%) sporulation under derepressed conditions PMID:2137555
